Disease: cranioectodermal dysplasia 1
Species: Homo sapiens
Database: Rat Genome Database disease ontology annotations
Description: A cranioectodermal dysplasia that has material basis in homozygous or compound heterozygous mutation in the IFT122 gene on chromosome 3q21.
Identifier: DOID:0080803
Synonyms: CED1; Levin syndrome I
Parent terms: is a cranioectodermal dysplasia
Evidence codes: IAGP association of genotype and phenotype

Genes annotated directly (1):
- IFT122 (intraflagellar transport 122): IAGP from ClinVar; IAGP from OMIM; IAGP from ClinVar PMID:16199547; 6 more
